Organism: Homo sapiens
Source: Harmonizome dataset CCLE Cell Line Gene Expression Profiles
Set type: cell line
Association: gene-cell line associations by differential expression of gene across cell lines
Measurement: gene expression by microarray

High expression (551):
SPHKAP TDH GALNT9 ZSCAN12 THOC1 EXTL3 IQCC MTURN ZMYM4 ZNF418 LOC728392 CBFA2T2 RASSF6 USP14 PIMREG ZSCAN16 SLC35A5 GNAO1 CD200 SLC25A48 HS3ST6 C1orf50 HAGH AGO1 KHDRBS1
LPCAT1 ZCCHC17 TAGLN3 MRPS15 KCNA1 LOC645321 ARHGEF10 SLC6A3 GPR6 DPP6 OSCP1 KIF19 ZBTB8B SMAD9 HES6 TBCB MCPH1 ZNF204P PFKFB2 PABPC5 ADI1 PCDH11X TPRN ZNF271P IRAK1BP1
IRX2 ZSCAN23 KCNB2 SEC14L5 RPAIN DDX6 AK9 CCNB2 PSMB2 LOC100507530 NEUROG1 ADAMTSL2 PDCD6 ZMAT2 CNGA4 CHLSN ATXN7L3B TYMSOS CER1 EFCAB6 ZNF397 SLC36A4 HFM1 SOX1 MYCL
RETNLB TMEM198 JPH3 CDCA8 UBE2QL1 DZIP3 B3GNT5 SMIM12 MEA1 TCERG1L FOXJ3 HOXD8 ZNF233 ABT1 ADPRS SRR GRIK3 RIPPLY3 HJURP FAM167A-AS1 CRISP2 FGF21 MIAT RARS2 FAM241B
ADARB2 AGO3 MTMR9 GRP CLN8 PHOSPHO2 LYRM2 TLE5 YRDC GPR12 MARCHF6 STOX2 FBXO25 MANEAL ID4 NELFE GINS2 ZNF691 RTL6 DIS3L2 TCF12 SNTG2 NDUFS5 PABPC4L MICAL2
ZNF135 RIPPLY2 STK32A PIN1 ZNF649 TAL2 PATZ1 ZNF362 GHRH ANK2 NEUROG2 UBN2 NDC80 TRAPPC3 TMEM234 ASXL3 KLK12 RMP64 RIMS2 ZNF229 ZNF682 KCNH5 FGD3 TEKT2 EMC9
IFT56 IAPP ABLIM2 KLHDC3 KRT40 DEUP1 EYA2 EXO5 TCF19 PID1 NPM2 DDX25 SNIP1 GRIP1 BSDC1 HOXD11 ZBED5 ZNF625 ZIK1 ZNF471 TSLIG1 DOP1A GADD45G KCNK9 MTMR7
LOC400655 CENPBD1P RING1 PARD6A PCP4 DNAL1 ZNF71 DNAL4 ABHD10 C1orf122 DLL3 RGS12 SIX1 KNSTRN ATP6V0E2 SLCO1B1 ZNF287 S100PBP GDAP1 AACS ATAT1 VAX2 KIF1A TBCC GUSBP1
ZBED1 ZFP69B RIBC2 FAF1 TAF11 CEP162 MNAT1 SCNN1A RRM1 TNKS PCGF3 CUL3 UQCC2 ZSCAN26 CRTAC1 PIH1D2 TPGS2 ATG3 C11orf58 HERC2 SLC68A1 UNC80 CDH8 SEPTIN3 SLC25A11
PEX5L ZSCAN30 PDE6D DRC8 SRSF12 RIC3 ZNF10 NEURL1B ZNF142 RIMS3 SEC11C PGBD1 KCNH6 FRS3 NUSAP1 LOC728613 ATG4D ST8SIA3 R3HCC1 EXOC3-AS1 ISL1 SUB1 MEAF6 BPHL TRIT1
SEC22A GKAP1 ZNF85 HCN4 PHC2 PROX1 PPIE ZMAT4 THTPA SVBP BTBD17 LOC100507353 ATP6V1A ZNF610 MARCKSL1 MPPED1 CCKBR DGKB SNCAIP PLEKHB1 CEP41 ZBED8 ZNF594 MRFAP1 NOL4
LOC100294362 GPRASP1 MORN2 MAPK8IP1 SPATA33 TRPM8 SALL3 LINC01816 SAXO6 GNL2 ACTA1 C14orf93 LCMT1 CLIC6 ZNF684 COA5 CENPU MYT1 ZFP69 ICA1 PVALB PHIP MED20 LHX2 ALX3
AKNAD1 GRIA1 KCNS2 HCG18 CXCL14 RIMKLA SPA17 TACC2 COX7A2 ZFR PCSK2 HCN1 ZNF441 PRR14L RNF183 SMOC2 COL22A1 PSMC3 KIFC1 LHFPL5 FSIP2 RMND5B PRR15L KDM4A MARK1
INSM1 STX19 WDR5B TXNL4A MUM1 FBLL1 C10orf88 KIAA1549 VENTXP1 C6orf47 SPPL2B CNOT7 RBBP4 SF3A3 ZNF76 NEURL1 HOXD10 AADAT TRIM3 PLEKHG4B GRK4 CCDC178 TAF5 CDK5R2 MTMR9LP
ZNF24 SLX4 TOX3 LOC389906 XKR6 DNALI1 PNMA8A MBNL3 CNGA3 H4C3 ADD2 ARF5 DLL1 METTL4 MNS1 CDC5L ZNF420 THNSL2 KLHL1 SIX6 FZD3 MT1F REPIN1 HMX2 LOC100652972
RAPGEF5 ZKSCAN8 MTF1 ZGRF1 KSR2 CYP2C8 OSBPL5 MORN4 ZFP3 PDE6B HNRNPA0 ZNF540 MPHOSPH9 CTXN1 PROX1-AS1 AKIRIN2 FGF9 GUSBP5 C2orf15 KLHL14 AARS2 ZSCAN18 ICE2 MIS12 CNTNAP5
DPY30 RAD1 VIRMA DCAF16 FLJ22184 TIGD3 ICA1L SPICE1 TCEAL2 MRAP2 RPA3 ZNF250 HOXD-AS2 ZNF883 WHR1 SCG3 NDST4 ZNF785 ZBTB8A CALCB ANKRD6 TMOD2 NAA50 KRABD4 CRYBA2
INA ST8SIA5 KLK11 SCRN3 RUNX1T1 CXXC4 DROSHA SH3GL2 ESPN PABIR1 HSBP1 RHBDL3 PUM1 CALCA ZNF195 CFAP44 NKAIN2 LEAP2 HNRNPA2B1 FBXO9 ZNF596 ZNF483 ZNF480 CEP112 ZNF677
ZNF559 DPYSL4 GNG4 TCP10L SFXN2 MTCL3 TROAP CMC2 C8orf33 LSM4 RXRB MS4A8 EIF3I DPYSL5 MYOZ3 GFRA3 CCDC167 BLTP3A ZNF223 ASTN2 MRM2 NRTN DRICH1 DDHD1 ZNF285
USP27X SECISBP2 PPP1R17 CELF4 C22orf39 ZNF585A COMMD5 SMC1A DDC ZNF764 MAPK8IP2 DHFR2 AGPAT5 GDI1 NDUFA6 GPANK1 SOAT2 ACTL10 PCYT1B CBLN2 AMER2 DPCD SFTPA2 CIP2A TNPO2
VPS52 ACAA2 PGAM2 LOC440173 DLGAP3 SDR42E1 PTTG1 POLI PPP6C TLX1 SENP7 PTPRN AMER3 SLC7A4 SYT17 FBXO36 HTATSF1P2 STK32C NECAP1 TTK MMUT NGRN CEP72 ZNF232 BEND5
IFT122 SCN3A LOC100505920 PCDHA10 ZSCAN9 LARP7 SBK1 ATP9B BORCS8 CDCA5 RNGTT ELAPOR1 CCDC102B BEST3 ZDHHC4 MYT1L CCP110 MBD2 CEP192 ZNF775 SLC5A12 MYEF2 SLC32A1 EMC10 PCM1
CACNA1A

Low expression (467):
SLF1, LYSMD3, TRAP1, CETN3, ARB2A, ZC3H14, A1CF, ARRDC3, MAN2A1, TYRO3P, DTWD2, FHOD1, TRIP4, FOXI1, YIPF1, CREBBP, DEFB125, TBX20, ICMT-DT, LRCH1, PRSS55, ADAMTS8, LTC4S, PCTP, ARRDC2,
RGS10, TAS2R7, RBPJL, ANKRD60, CDX4, MYL10, LOC100289495, PLA2G2E, DIPK2A, LOC154872, GRIN2A, HK2, MGP, ANGPTL1, THPO, SIRPG, LOC541472, PRSS1, RASL12, IFFO2, HEMGN, LOC100131347, RAP2B, GABRA1, PRRC1,
SHISA5, AZU1, EPS15, RASGRF1, DRG2, WDR38, TMEM64, KLHL21, MASP1, NAB2, DCBLD1, SLC25A37, SLC6A6, SLC35C1, BPIFA2, POFUT2, LDAF1, CHRNA6, VGLL4, EDEM1, SIX5, CDH20, LINC01618, CASP5, MGC34800,
MCCC2, NTN1, MBLAC2, STAMBPL1, TENT2, ENDOD1, BGN, AICDA, EPB41L2, IL23R, ZRANB2-AS1, GAD2, RHBDF1, AGAP11, MAP4, DNAJC16, SLC37A2, TSKU, IRS4, CAPN12, EEF2K, POLR3G, ENO1, C16orf82, ISM2,
CES1P1, GFRA4, LRRC4C, SPMIP2, HCRTR2, PSG1, MBNL1, SPRED1, RBMS1, TNFAIP8, DELE1, PTPN22, ADAMTSL4, CCDC13, GPR26, FEM1C, MEF2D, OLIG2, ADAMTS2, PPP1R3A, DHH, GARIN3, SPRYD3, BHLHE40, OR2B6,
PLXNA4, ATP13A4, TMEM167A, GRPR, PPP2R5A, GLUD1, DENND2C, RRBP1, ITGAX, HOXB13, CA6, LOC284632, MKNK1, CREB3L1, GH2, RNASEL, UGT2B15, DPH3P1, CMPK1, C7, EVC, ISG15, PRAG1, FOLR3, NR3C2,
SP110, HDAC7, FAM135B, MYADML2, TMEM229B, LOC100505870, OLAH, RUBCNL, LOC100506258, EFNB1, C1QC, AGPAT2, SLITRK2, LOC730236, MAT2B, MAP7D3, BTF3P11, CSRNP1, LOC100126784, LIMD1, SLC25A43, ARSI, HTR1D, VIT, ZPBP,
OSTC, PROP1, LY6S-AS1, TMED7, HRH4, EPHA8, ANP32D, CRTAP, SLC67A1, SERTAD1, GHRL, PLEKHO2, H1-8, BCL6B, CREB3L2, SREBF1, DUSP13B, TRABD2A, XRCC4, MAL, GIMAP6, RHO, LOC100506526, JADE2, BLVRB,
ERBIN, SERPINB8, NR1D1, MYCBPAP, LIMS1, SBSN, ALS2CL, C6, TRBC2, TM4SF18, CLRN1-AS1, MEIS3, PLIN3, IHH, CDK7, RNF217-AS1, FKBP11, MATN4, CREG1, EFCAB14, HLA-E, HEYL, NOB1, SDF4, PTK2B,
MIDEAS, GLP1R, TACR2, FER, RNF112, CDKL1, ZBP1, HBB, TEX12, GGTA1P, ADAP2, ACTC1, NGLY1, LOC286178, TNFRSF10B, RRAS, CASP14, LOC100506175, FOXF1, TRPV3, DUSP7, IGHE, PIEZO1, SERPING1, ZCCHC24,
SUCLG2, TAF4B, ANKRD34A, LINC01588, IFIT3, B3GLCT, CAPN6, CCBE1, PBOV1, AGRN, EDDM3A, MYOT, MITF, UROC1, WDR41, H6PD, CACNG6, PPM1M, CSF1, EFR3A, IQSEC1, MYC, SLC8B1, NMRAL2P, PP12613,
RPS6KA4, ZFPM1, GRIP2, MMP14, NRK, ARL8B, MYH13, SLC6A4, KRTAP2-4, KRTAP9-3, SERINC5, EFNA4, SYPL2, CDH9, THBS2, CCL23, PLEKHB2, ZFP36L1, GPRIN2, NOTCH2, FYCO1, LINC00226, RAPGEF3, WDR36, ARHGAP18,
ALDH7A1, EML3, PTPN23, TRIM21, LINC00475, MCMDC2, SMOX, QARS, ATOSB, GGN, CD226, AKAP7, ZNF683, SHFL, DCN, EQTN, ZCCHC9, SERPINF2, TMBIM1, MOB3C, SPATA13, TRPV6, SULT1C2, CARD11, SCARF1,
SMAD3, RER1, METTL21EP, LINC00301, PKNOX2, TRIM65, CASP10, STAR, IL36RN, ORAI3, CCL27, HOXC5, PLOD1, MAST3, NABP1, LOC100506504, LY6G6E, ABLIM1, MUSK, FAS, DVL1, TEX47, IFNB1, DAOA, DEFB118,
ALPK1, DCSTAMP, RAB32, TRAF7, HECTD3, CNIH3, FGA, LOC440117, ANO7, SLC30A5, TPSD1, SNORA71B, EFNA5, GPR15LG, FXYD1, CLECL1, STX7, SH2D1B, MYL7, WDR93, SLC6A13, NRIP1, OR2B3, NHEG1, FER1L6-AS1,
DNAJC27-AS1, SLC12A3, SOX10, PARP3, PPARGC1B, AADAC, GRID2, HPN, TMEM120A, BCL2L12, WASF2, IRAG1, CTNNA2, IDO1, KCTD21, PGGHG, ANXA2P3, KLK6, SLC4A9, GORASP1, FOSL2, SCN4B, ZNF217, SLC30A8, TCIRG1,
SSPOP, NADK2, TRIM15, OCEL1, ANGPTL8, SYF2, PHF2P1, PSAPL1, NOTCH1, BPIFB2, ZNF597, VPS13D, PTGER3, METAP1, KLHDC7A, WBP1L, UBQLNL, PRR32, ZNF593, POC5, BSND, RGR, CD82, PRKAG3, CCND1,
PPP1R9B, ROBO4, BTBD16, UBTD1, CDK6, P4HA1, CDK15, HAGHL, OR51B4, NAA60, PLA2G15, JUNB, DLX3, GLB1, RIPK2, PVT1, TXNDC12, PTPN21, LOC100506351, GPR62, C2orf72, CCNH, COPG1, MCM9, ATP1B3,
LY6E, SLMAP, VWA3B, CCL26, EGOT, NAT16, COA7, ESAM, F2, LOC283194, TRAV39, PRELID2, COL8A2, SPIB, DDR2, PIGB, PLAAT5

Gene list: NCIH209
Small cell lung cancer cell line. (BRENDA Tissue and Enzyme Source Ontology, BTO_0003020)
